Organism: Bos taurus
Source: Gene Ontology annotations
Aspect: biological process
Evidence codes: IBA biological aspect of ancestor; IEA electronic annotation

Genes annotated directly (2):
- BTD (biotinidase): involved in, IBA
- SLC5A6 (solute carrier family 5 member 6): involved in, IEA

GO term: biotin metabolic process
The chemical reactions and pathways involving biotin, cis-tetrahydro-2-oxothieno(3,4-d)imidazoline-4-valeric acid; the (+) enantiomer is very widely distributed in cells and serves as a carrier in a number of enzymatic beta-carboxylation reactions.
Identifier: GO:0006768
Synonyms: biotin metabolism; vitamin B7 metabolic process; vitamin B7 metabolism; vitamin H metabolic process; vitamin H metabolism
Parent terms: is a sulfur compound metabolic process; is a monocarboxylic acid metabolic process
